NCOA3 (nuclear receptor coactivator 3)
Homo sapiens, ChEA3 tissue library, lung

Content: genes co-expressed with the factor in samples of this tissue

Co-expressed genes (299):
MYO1E, ZNF507, TBX18, ABCC2, EHBP1, MID1, RP11-357E16.1, AKR1C2, NRCAM, INTS2, ABCC3, LGR4, PDE4D, RAD50, MAP7, BP-21264C1.1, MTUS1, SLC23A2, PARD3, CNTNAP3P2, BIRC6, PDE8A, PRYP3, IGF1R, AKR1B10,
RP11-385D13.1, CNTNAP3, KIAA0319, USP34, GABRB3, NPY4R, SRC, RP5-862P8.2, SLCO1B3, VPS13A, DNM1, TBC1D8, SLC7A11, AC073109.2, AKR1C3, NF1, CNTN1, AKR1C1, ACACA, NPY4R2, BMS1P22, CYB5B, ARFGEF2, RP5-1049G16.4, TASOR2,
JAKMIP3, PDZD8, MARCKSL1P1, SMC6, AMIGO2, LPGAT1, GLIS3, USP9X, RP11-219A15.1, RP11-241F15.10, TAS2R3, RP11-426K3.1, IBTK, AGFG1, AC004022.8, ARHGEF28, RP11-757O6.6, AHNAK2, SMG1, PSMD10P1, C5, DUXAP9, CSGALNACT1, RP11-241F15.1, RHPN2,
NBEA, IDE, ALDH1A1, FGD6, RNF213, AC112229.1, KCTD9P1, ZNF146, HERC2P2, ANKRD27, NPIPB9, NFAT5, AL589743.1, GPR135, ST6GAL2, URI1, ARHGAP12, SMG1P5, KYNU, ZNF658B, LINC00328-2P, FBXW10B, HAVCR1, ADAMTS10, SLC35B4,
AOPEP, NQO1, RAB11FIP1P1, LDHAL6B, KRT81, CTD-2146O16.1, CNTNAP3B, OR13K1P, PTBP3, OR13H1, LGSN, LHX4, SNX18P12, PAPPA, ROCK2, ABCC1, HHIPL2, HKDC1, RP11-367O10.1, TRIM16, INVS, RAB10, AGGF1P2, SLC22A5, MED13,
ANKRD18A, PON2, RP11-470B22.1, TRPM7, RALGAPB, CH17-296N19.1, CDY5P, CDY9P, VPS13C, ACBD5, NRG1, EID3, LIG3, RP11-496I2.5, HERC2, DMXL2, TAS2R19, SNX18P13, NDUFB4P2, IGFL1P1, GCNT3, PHKA1, SNX18P3, ICE2, BLTP2,
DENND11, ZNF609, GABRE, PIKFYVE, PDLIM5, NANOGP6, DOCK5, RBM17P2, SELENOI, SF3A3P1, KANSL1, ZBED6, RIF1, CPLX2, TAS2R18P, TNPO1, ERMP1, OR1AA1P, UGDH, GEN1, DPP8, PCDHAC2, VMP1, NUFIP2, RSPO3,
RFX7, OR11K1P, TAS2R50, PCDHAC1, TAS2R20, RP11-274J7.3, FADS1, GLI1, MTCL1, ZNF592, NBPF22P, YTHDC2, LDAH, ZNF207, AP4E1, MED13L, ASIC3, RBM12, GSR, CNOT1, FLNB, TRIM16L, HEATR1, SLCO1C1, MAP2K6,
ATP2B1, AC018463.4, SCAND3P1, SNX18P1Y, NDUFS5P1, CEP290, AADACP1, ATP2A2, TYRO3P, TCEA1P3, ECPAS, TLR6, CTD-2010I16.1, IFNE, CA12, RALGAPA1P1, HORMAD1, CLDN20, AC003989.4, C2orf72, HEATR5A, ATRN, ATAD2B, SETX, DGKD,
PTPRJ, TMOD3, GGT1, SYNE2, AFTPH, CPLANE1, HUWE1, GABRA5, AC007742.3, ELOCP26, GOLGA8T, RBM12B, TMEM65, SLC45A4, AC090094.1, NSD1, ATP8A2P1, STEAP2, TAS2R46, EIF2S3, FBXO17, STAG3, KIF21A, RP11-545J16.1, NPEPPS,
ZNF518A, SMCR8, ASXL2, MKLN1, MYO18A, SLCO1B1, MAPK6P3, WDR72, USP40, PHKA2, CTD-2571E19.3, RP3-406A7.5, FAN1, LRRC37A4P, ANKRD36, GGT8P, SRXN1, XPO1, LRRC37A2, TAS2R63P, SIN3A, CDC25B, CYP24A1, CNNM1, WASHC4,
PIGCP1, GOLGA4, KIFC3, LRP8, TAS2R30, AP000769.1, PGD, MON2, KIAA0753, RP5-1042K10.12, ELP1, SNX5, STRN, ARSL, RP11-294C11.9, DIS3L, ADAM17, RPS6KB1, PLPP6, STT3B, TRPC1, ANAPC1, CEMIP2, TPR
